Organism: Homo sapiens
Source: ChEA3 tissue library, heart
Content: genes co-expressed with the factor in samples of this tissue

Co-expressed genes (300):
THYN1, MTMR14, SPAG7, FAM149A, ZNF622, INTS9, PSME1, LY86, SHLD1, SLC25A3, PMF1-BGLAP, DPEP2, MPL, EAF2, PARD6A, WASHC3, RNASEH2B, ZCWPW1, COX7A1, MAGOH, RP5-874C20.8, CNTN2, MRPS22, PRRG2, HCST,
EFHB, SPMIP6, COX7A2, ZHX1-C8orf76, CD247, CD3E, MLH1, ZMYND15, NPM2, CCDC47, RP11-343C2.11, UBE2M, RNF130, UQCR10, ZFYVE21, CFAP161, MRPS15, CATSPER3, KIF17, ZIM2, GET3, ETFDH, RP11-793H13.10, SKAP1, MAT2B,
DCAF6, LRRC23, PFN4, RAD51C, KIF19, GLT1D1, ZFP91-CNTF, MAP7D1, CEACAM21, MTIF3, NOP10, UQCRC1, CRTAM, C8G, INMT-MINDY4, RBAK-RBAKDN, MYL2, IGHV5-51, SPIN2B, AC002985.3, IGLV8-61, LYG1, EIF1, RASGRP4, ZNF18,
TSKS, RBM34, FAM81B, AQP7P3, HEXIM2, TSNAXIP1, PTCD3, RP1-101G11.2, CHURC1-FNTB, TREM2, VWA3A, ANGPTL5, AURKC, RPGRIP1, NSMCE2, NOX3, TTC21A, PPP1R36, TSEN2P1, C10orf95, RP11-1012A1.4, AC008074.1, AFMID, CCDC61, PSMB7,
C1orf54, CAPN14, KHK, MAEL, ARPC4-TTLL3, IL34, GFAP, ABCC8, CHURC1, EHF, KAT5, PNPLA4, ZNF222, SLC9A5, COP1, BOLA3, ZFP69, CD81, UFSP2, NUDT6, WDR49, TRIM63, TRMT61B, KIF25, DHRS12,
AGMO, DNAJA2, CRYZ, MCF2, ALOX15B, ZNF846, CRACDL, PEX3, FCRL1, ZNF879, TRAPPC13, SLC37A1, DCPS, MUSK, CES1P1, PEX11G, ZNF696, LRRC34, RAP1A, LRP5L, THSD7B, PRIMPOL, FLT3LG, IL36R, ASIP,
BECN1, TMEM63C, PIWIL4, KRABD1, LHX9, LARP7, CSDE1, EXOC3L4, HDDC2, ADAMTS7P1, IFT54, KLHDC9, CTNNBL1, FAM13C, TYROBP, NMNAT3, CCDC9, TOR1AIP1, AIFM1, CCDC158, TBC1D10C, CTD-2027I19.2, IL2RB, TDRKH, ZNF76,
ENPP5, ACTN2, LAMTOR2, NCAPH2, RUNDC3B, ASIC4, ELL3, SLC4A1AP, DDX24, RNF25, MBD2, SCGB2B2, SH2D2A, ACAD11, REM1, IMP4, CDK5RAP1, IL20RA, VDAC3, ZNF653, AIMP1, MARK2, CALCR, SUPV3L1, DNAAF11,
TSLIG2, CCDC62, ZNF2, ELP3, PARP6, VBP1, ZNF670, MRPL47, DMC1, NPY5R, PLA2G12B, KLHDC1, CLGN, ASB14, NUBP1, RWDD3, PSAP, COG2, DTX2P1, CCDC159, FOLR2, CCDC167, PTPN7, RASAL3, BTBD8,
OCEL1, IL18RAP, ZNF182, STX4, IFT27, P2RX5, FGD3, PRDX5, SGF29, LIPT2, AKAP8, SLC49A3, MPP1, TMEM39B, MTM1, MRPL39, HLA-DRB1, GDPD1, PLA2G4B, UCP1, C11orf52, ZNF576, DLGAP3, BATF2, TSPAN1,
TRIP10, VAV1, HERC6, S100A2, AQP7P2, STOML2, CRHR2, MRPL53, FABP4, ASB9, VIP, WDR25, THUMPD2, ACADVL, NAA80, ZBTB17, TRMT2B, NHEJ1, GLMN, PARN, ACP5, CAST, HLA-DRB5, SNCG, GPR34,
POMGNT1, HELQ, DMAP1, ZNF223, NFKB1, LIMCH1, NDUFV2, CDKN2AIP, INTS8, GFRA3, NUP88, IL15, UBE2F, ALKAL2, DAZAP1, ZNF461, SLC17A7, POLB, CTD-2583A14.10, TFB2M, WSCD2, SGK2, AOAH, TDRD7, MRPS10

Transcription factor: ZNF34 (zinc finger protein 34)
